Gene list: APEX2
Species: Homo sapiens
Database: Harmonizome dataset Pathway Commons Protein-Protein Interactions
Description: APEX nuclease (apurinic/apyrimidinic endonuclease) 2. Apurinic/apyrimidinic (AP) sites occur frequently in DNA molecules by spontaneous hydrolysis, by DNA damaging agents or by DNA glycosylases that remove specific abnormal bases. AP sites are pre-mutagenic lesions that can prevent normal DNA replication so the cell contains systems to identify and repair such sites. Class II AP endonucleases cleave the phosphodiester backbone 5' to the AP site. This gene encodes a protein shown to have a weak class II AP endonuclease activity. Most of the encoded protein is located in the nucleus but some is also present in mitochondria. This protein may play an important role in both nuclear and mitochondrial base excision repair. Alternatively spliced transcript variants encoding multiple isoforms have been observed for this gene. [provided by RefSeq, Nov 2012] (NCBI Entrez Gene Database, 27301)
Link: http://www.ncbi.nlm.nih.gov/gene/27301
Set type: interacting protein
Association: protein-protein associations from low-throughput or high-throughput protein-protein interaction data
Measurement: association by data aggregation

Genes (14):
APP, CALCOCO2, CCDC85B, EFEMP2, HOOK2, NEDD4L, NINL, NRF1, PCNA, PDE12, PGR, TRAF2, TRIM37, UBC
